# specification of animal organ identity

Organism: Mus musculus
Source: miEAA, miRPathDB GO Biological process mature

microRNAs (2):
- mmu-miR-503-5p
- mmu-miR-664-3p
